Relations of Homo sapiens KCNJ1 in MSigDB transcription factor motif sets, through Pathway Commons

KCNJ1 has its expression controlled by AR; CBFA2T2; CBFA2T3; CEBPA; EGR2; EGR4; ETS2; GCM1; HNF1A; IRF8; LEF1; MEF2A; NFIL3; NR3C1; PGR; PITX2; PTF1A; RUNX1; RUNX2.